# zygotic specification of dorsal/ventral axis

Organism: Canis lupus familiaris
Source: Gene Ontology annotations
Aspect: biological process
Evidence codes: IEA electronic annotation

The specification of the dorsal/ventral axis of the embryo, through the products of genes expressed in the zygote.

Genes annotated directly (1):
- SMAD6 (SMAD family member 6): involved in, IEA

Identifier: GO:0007352
Parent terms: is a embryonic axis specification; is a dorsal/ventral axis specification
